# ZNF324 (zinc finger protein 324)

Organism: Homo sapiens
Source: ChEA3 tissue library, muscle
Content: genes co-expressed with the factor in samples of this tissue

Co-expressed genes (300):
CTDP1 DGKQ IFT140 ZNF497 CCDC78 SPATA2L ZNF8-ERVK3-1 DNAJC5 KIF7 MFSD12 SKIC2 HMGXB3 COPA GAK CPLANE2 LEMD2 TBL2 PCNX3 RETREG2 FRMD8 EHMT2 SCAP CERK UNC45A TXLNA
COPG1 NTN3 RBM15B TCF20 KDM4A VPS18 RPN1 CABIN1 IQCE ARHGEF18 LRRC41 SLC26A1 PFKL SND1 DZIP1L TRIM11 AP3D1 MYO9B TRIM35 DCTN1 ACTL10 TLN1 MTA2 APC2 ACTR8
CLTC NOTCH2 ALG12 SURF4 LMAN2 DNAJC14 TAOK2 SNX32 AP5B1 CLPTM1L PDXK FBXL19 LRRC8A IP6K1 XPO6 LPCAT1 TRIM27 LTBP1 MTMR4 TMEM234 MTCH1 PIEZO1 RNF40 TUBB3 SLC38A10
CTTN CEP164 EXOC7 RAP2B ZNF837 FBH1 KLHL11 YIPF2 SMPD2 KIF3B EGLN2 SLC52A2 CDC42BPB AMBRA1 CCDC102A AEN DOLK CORO1B SPECC1L MFHAS1 B3GNT9 DCDC2B OTUB2 ZNF746 GOLGA3
CRK GPSM1 DYRK3 TSSK5P LETM1 SHB LMF1 RAB8A ZSCAN20 ASB6 SS18 ATP8B2 PYGB DDB1 B3GALT6 NCS1 ALG1 TM9SF1 ATP13A1 EIF3B TBC1D16 SRGAP2D CHPF2 ARMC9 AARS2
IKBKE CHD8 JMJD4 NAB2 MAN1B1 SLC25A22 AMPD2 ATRN LAMB2 MEX3D VPS33B BCR TMEM181 CBARP EXOC2 HPS6 CYFIP1 ULBP3 OSBPL5 PIGG PGAM1 FLNA LPIN2 SPRING1 USP35
OGFR DOCK1 RBM10 PLCD1 SCRN1 METRNL COPB2 FREY1 IER5L QRFP EIF2AK4 EDEM2 TTLL12 CANX PSD3 DVL2 TEKTIP1 INTS5 SLC66A1 AP2M1 ABL1 PIGO PIGQ ADNP2 MEIS3P1
RAB34 SOAT1 ARFIP2 PLXNB2 TPGS1 SLC25A1 CHD4 TNFRSF10B EPHB4 RHBDL1 PTPN9 ZBTB22 TIGD5 C1orf159 FOXO3B ASCC3 LZTR1 TRIM26 ZDHHC16 PPP4R1 RP11-152F13.13 GM2A MTCL3 SLC2A13 SEC61A1
RNF215 KATNIP TKT HYAL2 RAB35 CBX6 AKT1 TMEM183A POGK WDR1 ATP6V1A KLHL36 EME2 LRRC59 RPUSD1 LRRC45 TOR4A FASN NIBAN2 AHNAK2 NEU1 GPR161 DOK1 HMG20B NUDT18
NCDN SLC39A7 CLIP2 DYNC1H1 ITPR3 MEGF8 ENTPD7 AMDHD2 RIMBP3 CDK20 LRP11 RIC8A PLPP6 ALDH18A1 LRWD1 NDOR1 CLTA AXL TMEM248 PTDSS2 CBX4 FAAP100 SCARF2 COPB1 MOGS
CALR MVP DDOST LZTS2 SF3B3 GNS SBNO2 CEP170B HDLBP RIPK1 PDIA4 ARAP1 NACC1 PHTF1 DCTN5 PIP4K2A VPS35 PTPN1 GOLPH3 RUSF1 FDXR RNH1 ACLY TSSK6 XPC
CNPY3 RPN2 CANT1 CTNNB1 TRPC1 PGBD1 TSPAN5 MROH1 PI4K2A USP5 PEX16 ZFYVE27 STRN4 LDLR POR SPTAN1 FNDC4 GLUD1 VIM POFUT1 RXFP4 SLC39A9 VPS16 NRP1 DENND5A
